Gene set: slow development WBPhenotype:0000674
Species: Caenorhabditis elegans
Database: WormEnrichr library Phenotypes WormBase 2018
Set type: genes associated with a phenotype

Genes (56):
- nhr-102 (Nuclear Hormone Receptor family)
- clk-5
- aap-1 (SH2 domain-containing protein)
- K07A12.5 (MBD domain-containing protein;Pre-mRNA-splicing factor SLU7;Pre-mRNA-splicing factor SYF2)
- rars-1 (putative arginine--tRNA ligase, cytoplasmic)
- F36A2.7 (Cytochrome c oxidase subunit 4)
- fars-1 (phenylalanine--tRNA ligase)
- ketn-1 (Kettin homolog)
- tin-9.2 (Mitochondrial import inner membrane translocase subunit Tim10B)
- rsks-1 (Ribosomal protein S6 kinase beta)
- cyc-1 (Cytochrome c domain-containing protein)
- hid-1 (Protein HID1)
- clk-4
- tim-1 (Protein timeless homolog)
- sle-1
- asg-1 (putative ATP synthase subunit g 1, mitochondrial)
- let-470
- rsbp-1 (Abi_C domain-containing protein)
- pabp-2 (RRM domain-containing protein)
- clk-7
- clk-9
- apl-1 (Amyloid-beta-like protein)
- let-343
- hut-1 (UAA transporter)
- abu-14 (Activated in Blocked Unfolded protein response)
- clk-6
- tpk-1 (thiamine pyrophosphokinase 1)
- let-56
- ocrl-1 (Rho-GAP domain-containing protein)
- clk-1 (NADPH-dependent 3-demethoxyubiquinone 3-hydroxylase, mitochondrial)
- eat-16 (RGS domain-containing protein;Regulator of G-protein signaling 7)
- gale-1 (UDP-glucose 4-epimerase)
- rpl-23A.2 (Large ribosomal subunit protein uL23B)
- mrpl-15 (Large ribosomal subunit protein uL15m)
- mdf-2 (HORMA domain-containing protein;Mitotic spindle assembly checkpoint protein MAD2A)
- clk-2 (Telomere length regulation protein clk-2)
- dld-1 (Dihydrolipoyl dehydrogenase, mitochondrial)
- F25H2.4 (MPN domain-containing protein)
- hsp-60 (Chaperonin homolog Hsp-60, mitochondrial;Heat shock protein 60)
- ndua-13 (NADH dehydrogenase)
- pept-1 (Peptide transporter family 1)
- let-348
- let-327
- cls-1 (Protein CLASP-1)
- clk-10
- let-331
- rps-26 (Small ribosomal subunit protein eS26)
- nuo-2 (NADH dehydrogenase)
- idha-1 (putative isocitrate dehydrogenase)
- daf-2 (Insulin-like receptor subunit beta;Protein kinase domain-containing protein;receptor protein-tyrosine kinase)
- sdha-2 (Succinate dehydrogenase)
- mlt-10 (Molting protein mlt-10)
- tin-44 (putative mitochondrial import inner membrane translocase subunit tin-44)
- let-429
- exos-4.1 (Putative exosome complex component RRP41)
- spg-7 (AFG3-like protein spg-7)
